GO term: peptide transport
Species: Rattus norvegicus
Database: Gene Ontology annotations
Description: The directed movement of peptides, compounds of two or more amino acids where the alpha carboxyl group of one is bound to the alpha amino group of another, into, out of or within a cell, or between cells, by means of some agent such as a transporter or pore.
Identifier: GO:0015833
Parent terms: is a transport
Child terms with annotated genes: peptide secretion (89); oligopeptide transport (21); peptide antigen transport (2); dipeptide transmembrane transport from lysosomal lumen to cytosol (1)
Aspect: biological process
Evidence codes: IEA electronic annotation; IMP mutant phenotype; ISO sequence orthology; ISS sequence or structural similarity; NAS non-traceable author statement

Genes annotated directly (6):
- Disp1 (dispatched RND transporter family member 1): acts upstream of or within, ISO
- Tap1 (transporter 1, ATP binding cassette subfamily B member): involved in, IMP PMID:15611256; IEA; ISO
- Rpn1 (ribophorin I): involved in, NAS PMID:3031084
- Tap2 (transporter 2, ATP binding cassette subfamily B member): involved in, IMP PMID:15611256; IEA; ISO
- Abcb9 (ATP binding cassette subfamily B member 9): involved in, IEA; ISS; ISO
- Slco1b2 (solute carrier organic anion transporter family member 1B2): acts upstream of or within, ISO | involved in, IEA

Further genes annotated to more specific terms (108):
Slc30a8 Selenot Tacr2 Acvr2b Cpe Mafa Il1rn Gja1 Rab1a Cdh17 Prkaca Cplx1 Fshr Npff Neurod1 Slc22a8 Hnf1b Gpr119 Cdk16 Slc7a11 Cwh43 Ccdc186 Slc15a1 Abca1 Fkbp1b
Slc16a2 Tor2a Rab11fip2 Dgat1 Anxa1 Cartpt Smad2 Ecrg4 Nherf1 Cckar Cplx3 Ptprn Edn1 Smpd3 Abcc1 Abcg2 Stxbp3 Syt13 Slc13a3 Rims2 Slc15a2 Myo5a Rbm4 Park7 Pdx1
Slc25a39 Snx19 Stx1a Slc15a3 Ffar4 Slc18a2 Snord33 Ildr2 Slc25a40 Snap25 Il6 Raf1 Exoc3l1 Cltrn Hnf1a Abcc4 Vgf Abcc5 Fam3b Snord35a Trpv1 Cacna1c Htt Aqp1 Ube2q1
Ghsr Ffar1 Abcc2 Syt7 Jagn1 Vip Lep Agt Rapgef4 Mgst1 Fam3a Ptprn2 Slc15a4 Snord34 Cyb5r4 Adcyap1 Slc16a10 Ghrh Cga Glp1r Edn3 Rab3a Trpv4 Hmga1 Syt4
Mmp7 Snapin Rab11b Mc4r Pclo Rab11fip5 Fshb Mfsd1
